# TG(16:1(9Z)/18:0/18:1(11Z))[iso6]

Organism: Homo sapiens
Source: Harmonizome dataset HMDB Metabolites of Enzymes
Set type: metabolite
Association: protein-metabolite associations by manual literature curation
Measurement: association by literature curation

Genes (26):
LPL APOC2 PNLIPRP2 LIPC PNPLA4 PNPLA3 CES1 PNLIP GPAT3 PLIN4 PNLIPRP1 P4HB PNLIPRP3 LIPE MOGAT2 DGAT1 LIPF PLB1 MTTP DGAT2 PNPLA2 MOGAT1 CEL MOGAT3 MGLL
LIPG

Link: http://www.hmdb.ca/metabolites/HMDB10425
